GO term: protein kinase A binding
Species: Gallus gallus
Database: Gene Ontology annotations
Description: Binding to a protein kinase A.
Identifier: GO:0051018
Synonyms: PKA binding
Parent terms: is a protein binding
Child terms with annotated genes: protein kinase A catalytic subunit binding (9); protein kinase A regulatory subunit binding (20)
Aspect: molecular function
Evidence codes: IBA biological aspect of ancestor; IEA electronic annotation

Genes annotated directly (5):
- AKAP11 (A-kinase anchoring protein 11): enables, IBA
- AKAP17A (A-kinase anchoring protein 17A): enables, IBA; IEA
- AKAP17B (A-kinase anchor protein 17B): enables, IBA
- GSKIP (GSK3B interacting protein): enables, IBA; IEA
- SPHKAP (SPHK1 interactor, AKAP domain containing): enables, IBA; IEA

Genes annotated directly: enables, IEA (13):
- AKAIN1 (A-kinase anchor inhibitor 1)
- AKAP10 (A-kinase anchoring protein 10)
- AKAP12 (A-kinase anchoring protein 12)
- AKAP13 (A-kinase anchoring protein 13)
- AKAP6 (A-kinase anchoring protein 6)
- AKAP7 (A-kinase anchoring protein 7)
- CRYBG3 (crystallin beta-gamma domain containing 3)
- DACT1 (dishevelled binding antagonist of beta catenin 1)
- DACT2 (dishevelled binding antagonist of beta catenin 2)
- EZR (ezrin)
- LRRK2 (leucine rich repeat kinase 2)
- RARA (retinoic acid receptor alpha)
- WASF2 (WAS protein family member 2)

Further genes annotated to more specific terms (21):
A0A8V0X4F3, ACBD3, AKAP1, AKAP19, AKAP5, AKAP8, AKAP8L, AKAP9, ARFGEF1, ARFGEF2, CSK, KCNQ1, PRKAR1A, PRKAR2A, PRKAR2B, PRRC1, RYR2, SMO, SOX9, WASF3, WASF3L
